Set: PMC6825275-pnas.1821745116.sd04.xlsx-UP Vs Other classes-Unnamed 1
Species: Homo sapiens
Database: Enrichr library Rummagene signatures
Study: PMC6825275
Set type: gene sets mined from supplementary tables of open-access papers
Resource: https://rummagene.com/

Labelled up (40):
- AHNAK (AHNAK nucleoprotein)
- AJUBA (ajuba LIM protein)
- ANXA1 (annexin A1)
- ANXA4 (annexin A4)
- APOL1 (apolipoprotein L1)
- APOL2 (apolipoprotein L2)
- APOL3 (apolipoprotein L3)
- APOL4 (apolipoprotein L4)
- CCDC102A (coiled-coil domain containing 102A)
- CDC42EP1 (CDC42 effector protein 1)
- CLEC6A (C-type lectin domain containing 6A)
- CNN2 (calponin 2)
- CTSB (cathepsin B)
- DTX4 (deltex E3 ubiquitin ligase 4)
- EFNA4 (ephrin A4)
- FPR1 (formyl peptide receptor 1)
- GJD3 (gap junction protein delta 3)
- HOXC8 (homeobox C8)
- IL4I1 (interleukin 4 induced 1)
- ITGB2 (integrin subunit beta 2)
- ITGB4 (integrin subunit beta 4)
- LYPLAL1 (lysophospholipase like 1)
- METTL18 (methyltransferase 18, RPL3 N3(tau)-histidine)
- MLKL (mixed lineage kinase domain like pseudokinase)
- NABP1 (nucleic acid binding protein 1)
- PDCD1LG2 (programmed cell death 1 ligand 2)
- PHEX (phosphate regulating endopeptidase X-linked)
- PLEKHN1 (pleckstrin homology domain containing N1)
- RUNX2 (RUNX family transcription factor 2)
- SHROOM2 (shroom family member 2)
- SLC2A10 (solute carrier family 2 member 10)
- SLC2A9 (solute carrier family 2 member 9)
- SNAP23 (synaptosome associated protein 23)
- TLR4 (toll like receptor 4)
- TNFRSF10A (TNF receptor superfamily member 10a)
- TNFRSF10B (TNF receptor superfamily member 10b)
- TNFRSF10C (TNF receptor superfamily member 10c)
- TNFRSF10D (TNF receptor superfamily member 10d)
- WDR73 (WD repeat domain 73)
- YBX3 (Y-box binding protein 3)
